cortical actin cytoskeleton
Homo sapiens, Harmonizome dataset COMPARTMENTS Text-mining Protein Localization Evidence Scores

The portion of the actin cytoskeleton, comprising filamentous actin and associated proteins, that lies just beneath the plasma membrane. (Gene Ontology, GO_0030864)

Set type: cellular component
Association: protein-cellular component associations from automated text-mining of biomedical literature
Measurement: association by text-mining

Genes (282):
EPB41, ANK1, SPTB, SPTA1, SPTAN1, DMD, SLC4A1, DNM2, CAST, GYPE, ANK3, SPTBN1, ANK2, CALM3, CALM2, CALM1, PLS1, DMTN, UTRN, SPTBN2, EPB41L1, ADD2, EPB41L2, TPM1, SYNE1,
SPTBN4, CASP3, ADD1, VCL, GYPC, SRC, PLEK, EZR, CAPN2, MACF1, RDX, MSN, ACTN2, CSN1S1, NFASC, TMOD1, EPB42, SYN1, KALRN, SPTBN5, PFN4, DNAH8, PFN2, SLC4A3, PFN1,
ADD3, MARCKS, ACTN4, MCF2, GAPDH, DAG1, GSN, CDC42, TTN, WAS, RAC3, RAC1, MAP2, CDK5, CTTN, SYNE3, ACTG1, NRCAM, ACTN1, DST, GRIA1, SESTD1, AMPH, UBC, RHAG,
DCTN1, YWHAB, RPS27A, TMOD4, FLNA, UBB, MYO7A, EPB41L3, GAS2, PLEKHG3, ANXA2, CAMSAP1, TRPC4, IQGAP1, PDLIM3, ZNF251, PAM, ACTR2, ARHGAP44, STOM, FMN1, ZNF333, MPP2, ALB, GSTA3,
GSTA2, GSTA4, FCHSD1, GSTA1, AHNAK, DSP, TUBA1A, RHBG, ACHE, ACTB, NHERF1, L1CAM, POU3F4, FLOT2, PCDH15, PKLR, PRDX2, FYN, ARPC2, G6PD, PLEKHH2, PTBP3, IPCEF1, PRKAG1, MAPT,
KNCN, EMD, FN1, AKT1, LDB3, SULT2B1, FSCN1, ARPC3, INA, BCAM, SGCA, VASP, ATP11A, MAP1B, ARF6, PRX, LMNA, C6orf15, PKM, CDH1, SORBS3, KCNA2, JUP, FANCA, MYLK,
TMOD3, MYH1, TJP1, CPAMD8, GRIN2B, MYO5A, SH3PXD2A, ICAM4, COBL, PYHIN1, DPYSL2, ARL14, PLA2G1B, CAPNS1, GLDN, SH3BP5, MAP4, CNTNAP1, SLC1A6, HBE1, LANCL1, LDHD, JMY, PPL, ELP1,
FRMD3, NPTXR, PCDH19, SSH3, CALD1, LIN52, MYO1C, VAV1, ARHGAP5, ANKRD26, EXOC1, ARHGAP24, ANXA1, CALB1, MGAM, SCN1A, NCKAP1L, PSMD8, THAP3, SUPT16H, GRIN2A, ARX, LANCL2, CASP9, NEXN,
ARVCF, EPB41L4A, SGCG, HSPA4, ANXA6, MAGI2, SPIRE1, PIP5K1C, XK, ACKR1, DAND5, AQP1, FCHSD2, MCF2L, KCNA1, GBP1, BAX, SLC8A3, LYN, SLC9A1, WDR1, PKP4, EIF2S1, WIPF1, RPS6KB2,
MYO1H, NGF, ACT, PSTPIP1, GFAP, PLEK2, TRPC5, DBN1, LST1, POTEF, LAMA2, FANCC, RAC2, FLNC, TMEM53, SLC25A22, OAF, MYO1B, SCN8A, CLIC4, CLMN, FLOT1, PXN, FSCN3, PAICS,
COX7B, CDH2, ZFYVE1, RAI14, CAPN10, FTL, CD47, WASL, NHERF2, FTH1, TENM2, EVL, CTNNB1, TMOD2, HS3ST1, FSCN2, EVPL, TJP2, CASP8, AIFM1, PTPN18, PLEKHG4, PLEC, SLC4A10, MST1,
NUMA1, TSPAN2, HBB, NF2, CADM4, CAMK2G, NEFL
